# response to symbiotic bacterium

Organism: Canis lupus familiaris
Source: Gene Ontology annotations
Aspect: biological process
Evidence codes: IEA electronic annotation

Any process that results in a change in state or activity of a cell or an organism (in terms of movement, secretion, enzyme production, gene expression, etc.) as a result of a stimulus from a symbiotic bacterium, a bacterium living in close physical association with another organism.

Genes annotated directly (1):
- C4BPB (complement component 4 binding protein beta): involved in, IEA

Identifier: GO:0009609
Synonyms: response to symbiotic bacteria
Parent terms: is a response to symbiont; is a response to bacterium
